# microcephaly and chorioretinopathy 1

Organism: Homo sapiens
Source: GenCC gene-disease validity submissions

Genes (3):
- PLK4 (polo like kinase 4): supportive (autosomal recessive, Orphanet) PMID:27650967
- TUBGCP4 (tubulin gamma complex component 4): supportive (autosomal recessive, Orphanet) PMID:25817018
- TUBGCP6 (tubulin gamma complex component 6): definitive (autosomal recessive, ClinGen) PMID:19861490 PMID:22279524; strong (autosomal recessive, Labcorp Genetics (formerly Invitae)) PMID:22279524 PMID:25344692; supportive (autosomal recessive, Orphanet) PMID:22279524; definitive (autosomal recessive, G2P) PMID:22279524 PMID:25344692; 1 more

Identifier: MONDO:0009624
